Trieres chinensis: curated Gene Ontology annotations
Source: UniProt-GOA
Evidence codes: ISS sequence or structural similarity

5'-3' DNA helicase activity (molecular function, GO:0043139)
- dnaB (Probable replicative DNA helicase): enables, ISS

ATP hydrolysis activity (molecular function, GO:0016887)
- dnaB: enables, ISS
